Gene set: regulation of steroid metabolic process
Species: Homo sapiens
Database: Harmonizome dataset GO Biological Process Annotations 2015
Description: Any process that modulates the frequency, rate or extent of the chemical reactions and pathways involving steroids. (Gene Ontology, GO_0019218)
Link: http://amigo.geneontology.org/amigo/term/GO:0019218
Set type: biological process

Genes (74):
ABCG1, ACADL, ACADVL, AGT, AGTR1, AKR1C3, APOA1, APOA2, APOA5, APOB, APOC1, APOE, ARV1, ATP1A1, BMP2, BMP5, BMP6, CYP17A1, CYP27B1, CYP7A1, DDX20, DHCR7, DHH, DKK3, EPHX2,
FGF1, FGF19, FGFR4, FOXA2, GAL, GFI1, IFNG, IGF1R, IGF2, IGFBP7, IL1B, INSIG1, INSIG2, LAMTOR1, LDLRAP1, LEP, LMF1, NFKB1, NR1D1, NR1H4, NR3C1, NR5A1, PDE8B, PEX2, POR,
PRKAA1, PROX1, REST, RORA, RORC, SCAP, SEC14L2, SERPINA12, SF1, SIRT1, SNAI1, SNAI2, SOD1, SREBF1, STAR, STAT5A, STAT5B, STUB1, TNF, TSPO, UGT1A1, UGT1A8, VDR, WNT4
